Gene set: Carcinoma, Ehrlich Tumor
Species: Homo sapiens
Database: Harmonizome dataset CTD Gene-Disease Associations
Link: http://ctdbase.org/detail.go?type=disease&acc=MESH:D002286
Set type: disease
Association: gene-disease associations by manual literature curation
Measurement: association by literature curation

Genes (26):
- RELA (RELA proto-oncogene, NF-kB subunit)
- CASP3 (caspase 3)
- NFKB1 (nuclear factor kappa B subunit 1)
- VEGFA (vascular endothelial growth factor A)
- BAX (BCL2 associated X, apoptosis regulator)
- TNF (tumor necrosis factor)
- BCL2 (BCL2 apoptosis regulator)
- CASP1 (caspase 1)
- MMP9 (matrix metallopeptidase 9)
- TOP2A (DNA topoisomerase II alpha)
- TP53 (tumor protein p53)
- IL2 (interleukin 2)
- CAT (catalase)
- NOS2 (nitric oxide synthase 2)
- GSR (glutathione-disulfide reductase)
- CDKN1A (cyclin dependent kinase inhibitor 1A)
- IL1B (interleukin 1 beta)
- IL6 (interleukin 6)
- CASP8 (caspase 8)
- MMP2 (matrix metallopeptidase 2)
- IFNG (interferon gamma)
- PTGS2 (prostaglandin-endoperoxide synthase 2)
- CASP9 (caspase 9)
- ZNF552 (zinc finger protein 552)
- CXCL8 (C-X-C motif chemokine ligand 8)
- BCL2L1 (BCL2 like 1)
